Gene list: THEOPHYLLINE
Species: Homo sapiens
Database: Harmonizome dataset DGIdb Drug Targets 2026
Description: A dimethylxanthine having the two methyl groups located at positions 1 and 3. It is structurally similar to caffeine and is found in green and black tea. (Chemical Entities of Biological Interest Ontology, CHEBI_28177)
Link: https://dgidb.org/results?searchType=drug&searchTerms=THEOPHYLLINE
Set type: drug
Association: protein-drug associations by data aggregation and curation
Measurement: association by data aggregation

Genes (22):
PRKAR2B ITGAM MAPKAPK2 PDE3B PDE3A IFNG CYP2E1 PDE5A MPO PDE4C NOS2 IL2RA PDE4A PDE4B ADORA2B NOS1 ADORA1 PDE4D ADORA2A ADORA3 CYP1A2 EHMT2
